HCN channel complex (GO:0098855)
Mus musculus, miEAA, GO Annotations indirect mature

microRNAs (6):
- mmu-miR-1897-5p
- mmu-miR-541-5p
- mmu-miR-129-5p
- mmu-miR-199a-5p
- mmu-miR-5124a
- mmu-miR-362-5p
